Usher syndrome type 1D
Xenopus tropicalis, Alliance of Genome Resources disease annotations

An Usher syndrome type 1 that has material basis in homozygous or compound heterozygous mutation in the CDH23 gene on chromosome 10q22.

Identifier: DOID:0110831
Synonyms: USH1D; Usher syndrome, type ID
Parent terms: is a digenic disease; is a Usher syndrome type 1
Evidence codes: IEA electronic annotation

Associated genes (2):
- pcdh15 (protocadherin-related 15): implicated via orthology, IEA based on PCDH15 (Hsa)
- cdh23 (cadherin-related 23): implicated via orthology, IEA based on CDH23 (Hsa), Cdh23 (Mmu)
